Organism: Rattus norvegicus
Source: Rat Genome Database disease ontology annotations
Further genes annotated only to more specific terms: 499
Evidence codes: IEP expression pattern; ISO sequence orthology

Genes annotated directly (10):
- Bmp4 (bone morphogenetic protein 4): treatment, ISO PMID:16447218
- Col11a2 (collagen type XI alpha 2 chain): ISO from CTD PMID:11668593
- Col2a1 (collagen type II alpha 1 chain): ISO from CTD PMID:27028940
- Edn1 (endothelin 1): ISO from CTD PMID:20707411
- Fgf14 (fibroblast growth factor 14): ISO from CTD PMID:11241832
- Gata2 (GATA binding protein 2): ISO from CTD PMID:20707411
- Mettl3 (methyltransferase 3, N6-adenosine-methyltransferase complex catalytic subunit): ISO from CTD PMID:40919662
- Mmp3 (matrix metallopeptidase 3): IEP PMID:20153826
- Mt2 (metallothionein 2): ISO PMID:17606507
- Nppc (natriuretic peptide C): ISO from CTD PMID:17676597

Disease: cartilage disease
A connective tissue disease that is located in cartilage.
Identifier: DOID:1222
Synonyms: cartilage diseases; cartilage disorder; chondropathy
Parent terms: is a musculoskeletal system disease; is a connective tissue disease
Child terms with annotated genes: autosomal recessive cutis laxa type IC (1); laryngomalacia (69); Tietze's syndrome (1); osteochondrodysplasia (374); articular cartilage disease (2); Keutel Syndrome (1); Tracheobronchomalacia (25); Pectus Carinatum (86); Osteochondritis (1)
